positive regulation of central B cell tolerance induction
Sus scrofa, Gene Ontology annotations

Any process that activates or increases the frequency, rate, or extent of central B cell tolerance induction.

Identifier: GO:0002897
Synonyms: up regulation of central B cell tolerance induction; up-regulation of central B cell tolerance induction; upregulation of central B cell tolerance induction
Parent terms: is a positive regulation of central tolerance induction; is a positive regulation of B cell tolerance induction; is a regulation of central B cell tolerance induction
Regulates: positively regulates central B cell tolerance induction
Aspect: biological process
Evidence codes: IEA electronic annotation

Genes annotated directly (1):
- FOXJ1 (forkhead box J1): involved in, IEA
